# CTDNEP1

Organism: Homo sapiens
Source: miEAA, NPInter mature

microRNAs (6):
hsa-miR-1229-3p, hsa-miR-129-2-3p, hsa-miR-485-3p, hsa-miR-129-1-3p, hsa-miR-1226-3p, hsa-miR-6884-5p
